Organism: Homo sapiens
Source: GTRD 20.06
Method: at least one ChIP-seq meta-cluster of the factor in the promoter, -1000 to +100 bp from the transcription start site

Bound genes (11):
- KIF6 (kinesin family member 6)
- ENSG00000239254
- GNAS (GNAS complex locus)
- PDE8A (phosphodiesterase 8A)
- MIR3914-2 (microRNA 3914-2)
- RNA5SP400 (RNA, 5S ribosomal pseudogene 400)
- ENSG00000254884
- AC009803.3
- RPL4 (ribosomal protein L4)
- ASB7 (ankyrin repeat and SOCS box containing 7)
- ENSG00000243583

Factor: FOXF1 (forkhead box F1)
